# gastric adenocarcinoma

Organism: Homo sapiens
Source: Rat Genome Database disease ontology annotations
Evidence codes: HEP high-throughput expression pattern; IAGP association of genotype and phenotype; IDA direct assay; IEP expression pattern; IMP mutant phenotype; ISO sequence orthology

A stomach carcinoma that derives from epithelial cells of glandular origin.

Genes annotated directly (52):
- BIRC2 (baculoviral IAP repeat containing 2): exacerbates, HEP PMID:31964418
- STAT5B (signal transducer and activator of transcription 5B): exacerbates, IEP PMID:33042401
- MIR20A (microRNA 20a): IEP PMID:27756776
- KMT2D (lysine methyltransferase 2D): IMP PMID:30177394
- IRF1 (interferon regulatory factor 1): IAGP PMID:9679752
- BIRC7 (baculoviral IAP repeat containing 7): exacerbates, HEP PMID:31964418
- AMIGO2 (adhesion molecule with Ig like domain 2): IEP PMID:15107827
- IL6 (interleukin 6): IEP PMID:31396300
- PTPRZ1 (protein tyrosine phosphatase receptor type Z1): IEP PMID:16338072
- RNF43 (ring finger protein 43): severity, IMP PMID:30380024
- GPX1 (glutathione peroxidase 1): exacerbates, IEP PMID:24228025 | susceptibility, IEP PMID:27957666
- TP53 (tumor protein p53): IAGP from ClinVar PMID:10432928; IAGP from ClinVar PMID:10629033; IAGP from ClinVar PMID:10864200; 9 more
- PTPN13 (protein tyrosine phosphatase non-receptor type 13): IEP PMID:10660140 | disease progression, IEP PMID:32536826
- RNASET2 (ribonuclease T2): disease progression, IEP PMID:32528897
- NAIP (NLR family apoptosis inhibitory protein): disease progression, HEP PMID:31964418
- CD44 (CD44 molecule (IN blood group)): disease progression, IDA PMID:16425351
- STAT4 (signal transducer and activator of transcription 4): HEP PMID:33042401
- ABCA13 (ATP binding cassette subfamily A member 13): susceptibility, IAGP PMID:27366209
- APOC1 (apolipoprotein C1): IEP PMID:21267442
- XPO1 (exportin 1): ameliorates, IMP PMID:30115935 | exacerbates, IEP PMID:28373767
- CDC73 (cell division cycle 73): exacerbates, HEP PMID:18080135
- GPX4 (glutathione peroxidase 4): susceptibility, IEP PMID:27957666
- XIAP (X-linked inhibitor of apoptosis): disease progression, HEP PMID:31964418
- IL1B (interleukin 1 beta): IEP PMID:31396300
- STAT5A (signal transducer and activator of transcription 5A): exacerbates, IEP PMID:33042401
- CDK12 (cyclin dependent kinase 12): exacerbates, IEP PMID:31523177
- STAT6 (signal transducer and activator of transcription 6): exacerbates, IEP PMID:33042401
- ARID1A (AT-rich interaction domain 1A): disease progression, IEP PMID:25717252 | exacerbates, IEP PMID:22808142 | severity, HEP PMID:24293408
- ERBB2 (erb-b2 receptor tyrosine kinase 2): IAGP from ClinVar PMID:18413839
- RTEL1 (regulator of telomere elongation helicase 1): susceptibility, IAGP PMID:27366209
- NRAS (NRAS proto-oncogene, GTPase): IAGP from ClinVar PMID:16291983
- PIK3CA (phosphatidylinositol-4,5-bisphosphate 3-kinase catalytic subunit alpha): IAGP from ClinVar PMID:15016963; IAGP from ClinVar PMID:17376864; IAGP from ClinVar PMID:22209294; 1 more
- PTPRA (protein tyrosine phosphatase receptor type A): IEP PMID:16338072
- CALR (calreticulin): ameliorates, ISO PMID:25619450
- APOC3 (apolipoprotein C3): IEP PMID:21267442 | disease progression, IEP PMID:27002935
- MAP2K4 (mitogen-activated protein kinase kinase 4): severity, HEP PMID:17116802; IEP PMID:10854223
- SLC7A5 (solute carrier family 7 member 5): IEP PMID:21501294
- STAT3 (signal transducer and activator of transcription 3): HEP PMID:33042401
- BIRC3 (baculoviral IAP repeat containing 3): disease progression, HEP PMID:31964418
- HNRNPA0 (heterogeneous nuclear ribonucleoprotein A0): severity, IEP PMID:23007704
- PMEPA1 (prostate transmembrane protein, androgen induced 1): IEP PMID:11568975
- STAT2 (signal transducer and activator of transcription 2): HEP PMID:33042401
- UBR5 (ubiquitin protein ligase E3 component n-recognin 5): ameliorates, IMP PMID:27590582
- PLCE1 (phospholipase C epsilon 1): ameliorates, IMP PMID:24796667
- ALX4 (ALX homeobox 4): severity, IEP PMID:27895854
- RAC1 (Rac family small GTPase 1): exacerbates, IEP PMID:23485997
- MAPK14 (mitogen-activated protein kinase 14): disease progression, IEP PMID:32243890 | exacerbates, HEP PMID:30238991
- CAT (catalase): IEP PMID:31396300
- STAT1 (signal transducer and activator of transcription 1): exacerbates, IEP PMID:33042401
- HLA-DQA1 (major histocompatibility complex, class II, DQ alpha 1): susceptibility, IAGP PMID:9506344
- MIR31 (microRNA 31): IEP PMID:21658006
- CDH1 (cadherin 1): IAGP from ClinVar PMID:10211998 | severity, HEP PMID:24293408

Further genes annotated to more specific terms (7):
- APC (APC regulator of Wnt signaling pathway)
- C3 (complement C3)
- SMO (smoothened, frizzled class receptor)
- ALB (albumin)
- GLI1 (GLI family zinc finger 1)
- XRCC1 (X-ray repair cross complementing 1)
- PSCA (prostate stem cell antigen)

Identifier: DOID:3717
Synonyms: adenocarcinoma of stomach; cancer of stomach, adenocarcinoma; stomach adenocarcinoma
Parent terms: is a adenocarcinoma; is a stomach carcinoma
Child terms with annotated genes: gastric papillary adenocarcinoma (2); gastric diffuse adenocarcinoma (1); gastric cardia adenocarcinoma (2); gastric tubular adenocarcinoma (2); Gastric Adenocarcinoma and Proximal Polyposis of the Stomach (2)
